LENEP (Homo sapiens): relations recorded in curated interaction databases

LENEP interacts with CENPV (BioGRID) [PMID 33961781]; H1-1 (BioGRID) [PMID 33961781]; H1-2 (BioGRID) [PMID 33961781]; H1-3 (BioGRID) [PMID 33961781]; MACROH2A1 (BioGRID) [PMID 33961781]; NMNAT1 (BioGRID) [PMID 33961781]; RBM28 (BioGRID) [PMID 33961781]; SRSF12 (BioGRID) [PMID 33961781]; TMEM72 (IntAct/BioGRID) [PMID 32296183]; ZNF800 (BioGRID) [PMID 33961781].